# Lpt (Lost PHDs of trr)

Organism: Drosophila melanogaster
Source: ChIP-Atlas target genes
Method: ChIP-seq peaks within 5 kb of the transcription start site, averaged over public experiments; at most 1,000 genes are listed

Genes ranked by mean peak score (1000):
Tret1-2, Roc2, Buffy, ORY, CG34253, CG34435, CG34434, Agxt, CG42340, CG3918, CG3342, G9a, CG3038, p47, CG11141, CG11127, mRpL13, CG10602, Sox21a, dachs, lobo, CG13653, ro, T48, CG5500,
CG7728, CG6664, CG3764, CheA29a, CG43796, CG14082, CG13323, Wdr62, CG31663, CG15358, snu, Sid, CG33346, px, CG11362, CheB93b, CheB93a, CG7907, kl-5, Spn28Da, CG7102, CG12581, CG6753, CG18530, CG11608,
CG11600, CG11598, scrib, Spn28Db, Eaat2, scny, Txl, Ppat-Dpck, CG1607, Pex19, Mt2, Ced-12, CG6712, Eh, smash, CG42540, CG33777, CG11357, Oatp30B, Vha68-3, Vha68-2, VhaM9.7-d, AhcyL2, Actn3, CG6465,
CG7276, CG7275, CG7272, CG13455, CG12355, CG8180, slbo, Phyhd1, eya, Cpr76Bc, Cpr76Bb, Cpr76Ba, Irk2, CG10177, CG10175, PPO2, Ance-4, unc-5, mthl1, SNRPG, RpS19a, Rok, Pepck2, zyd, CG42784,
Mst27D, Mnn1, TotX, Gr98d, Gr98c, Gr98b, CG1927, CG11815, acs, CG16749, CG12951, fit, dnd, CG6678, CG43844, CG17819, chn, cnn, Golgin97, Wnt4, CG43338, TfAP-2, Srrm234, RpL23A, RabX5,
CG7974, CG13930, CG9988, CG10011, CG8861, Rtnl1, Pex7, Arr2, Tmem214, CG46433, CG42662, CG33462, CG33461, CG33460, CG30080, Zasp52, CG33465, grn, slmo, Pfas, IPIP, CG9135, CG34179, nsl1, c(3)G,
Uros2, Acyp2, CG14762, dpr2, pzg, ppl, CG12974, Gad1, CG14990, CG14989, LTV1, alka, Cipc, MED8, CG8929, CG15615, galla-2, CG6418, CG6409, Blos4, vret, rumi, Usp12-46, HP1c, CG7029,
CG31139, CG17141, CG9171, raskol, link, Roe1, Nadk1b, CG13334, GstT2, CG12926, CG8306, CG5089, Gp150, Osi1, CG1077, Svil, Surf6, RhoGAP92B, ClpX, pont, Sirt6, Nuak, otp, pan, Dtg,
CG6225, toc, CG34205, CG30015, trh, Trhn, CG3407, atl, Wsck, Syx18, bor, asun, BaraA2, BaraA1, CG30059, CG18278, dysf, bbg, CG43332, CG15629, mRpL23, CG9004, CG8993, CG1317, Smyd5, Oga,
Nelf-A, CG3337, RpS26, CG31886, Cndp2, CG5984, CG18766, CG17991, PpD6, CG34260, Ugt316A1, Sfxn2, Acsx1L, Acsx1R, Acsx2, oc, CG7747, Atg9, a, CG11269, CG2493, side-II, mRpL24, jet, betaggt-I,
Jon25Biii, Jon25Bii, snRNP-U1-C, gukh, euc, dnk, Smu1, mtd, mRpS33, CG31279, Fntb, CG14881, Tim17b1, Irk3, Claspin, bug, bdg, Mlf, Diap2, Rsbp15, Cog1, CG4860, CG17404, CG12256, atms,
CG3744, CG31381, CG11089, l(2)k09022, Rca1, jvl, eff, SIFaR, C1GalTA, p23, nmdyn-D7, Nepl12, Dhc1, BBS4, rdhB, Sar1, Spt20, for, nxf4, CG43290, CG31496, Vsx1, klar, PpV, sick,
CG14500, N, vas, solo, ck, TfIIS, CG33679, Letm1, Ir60d, Ir60b, Ubc6, Jhbp3, MtnF, CG18747, velo, dikar, CG14903, CG14891, tacc, mdlc, CG4390, CG17193, CG44403, CG17746, CG12078,
CG32454, CG9380, inaE, SNF4Agamma, CtsB, amrt, CG31036, CG15517, CG15515, poe, Trf, MED20, blot, bap, CG11241, CG31689, modSP, CG14907, Nplp1, CG10481, RpL37-1, CG13891, scaf, fuss, Jhbp10,
CG30428, Galphai, DIP-iota, CG34345, Spn77Ba, sNPF, AANATL3, CG6966, Acsl, Uba1, pre-mod(mdg4)-O, pre-mod(mdg4)-N, pre-mod(mdg4)-AA, mod(mdg4), CD98hc, ph-d, TER94, TotE, TotF, CG10936, nuf, nan, wcd, Nup62, Hmgs,
CG7997, CG15710, Arp2, CG43439, COX7AL2, CG32388, CG10874, bonsai, RpS24, Cdk9, CG3732, CG17807, lace, CG4306, CG32196, tin, CG17698, Sur, RpL7, Ripalpha, CG34159, Zip89B, TM4SF, CG4882, Ldh,
Sfp84E, Os-C, CkIIalpha-i3, CG13896, CG13895, CG13912, CG6621, Adk3, yellow-k, obst-H, mex1, CG7945, CG42729, CG42728, CG33986, CG33985, mRpL53, CG33155, AGO1, LanB2, eIF3j, CG12134, Vha55, Snx3, Not10,
unc-119, CG2059, CG33128, CG31928, CG31926, trbd, dmt, ph-p, D2hgdh, JYalpha, Prm, Fhos, CG13306, CG33958, pk, CG30384, CG32295, CYLD, CG13138, Spn, CG44439, CG14760, unc-4, eIF4H1, eIF2alpha,
CG34015, shn, Cpr49Ah, Cpr49Ag, Cpr49Af, CG33627, CG33626, CG30050, maca, Smyd4-4, SkpB, OSCP1, CG18343, l(2)k05911, Rab26, Pc, CG16820, ball, Lerp, IntS12, His2Av, Zasp66, Tsp68C, Hml, GAPsec,
CG8757, CG8750, Grip91, CG11151, CG34219, CG7763, CG34054, CG30026, Rab30, Caper, Ogdh, Cpr73D, lin, Pgi, CG8252, Vsx2, CG1677, CG16798, E5, Lk6, eyg, CG32102, CG10616, CG43389, beta-PheRS,
PRAS40, Sos, CG16888, CG16865, Adat1, CG5966, CG9592, Dph5, CG6937, CG33107, mib1, dnr1, CG4269, CG3927, inv, Npc2b, CG13962, Sfp70A4, ssp3, CG46304, CG10428, mew, comt, CG15742, Trx2,
Son, Kap-alpha3, GlcAT-S, CG9399, ppk7, ppk14, CG9500, Teh1, Indy, CSN6, CG9396, CG16790, CG7367, CG31729, CG16824, CG33299, CG8997, CG7916, CG33307, CG33306, tai, RagA-B, CG11970, CAHbeta, kat-60L1,
jagn, CG2082, g, CG11134, Mpcp2, CG43246, Pngl, CycT, CG45073, CG45072, Act42A, spn-A, Rpp14b, Rpp14a, Jasper, CG7950, CG15528, Exd2, CG5281, CG13116, ste24b, ste24a, NiPp1, CG6805, AsnRS-m,
scpr-C, RpL3, CG6693, CG6689, CG4820, CG17726, alpha-Man-IIb, MME1, CG31908, zpg, ndl, axed, Rexo5, Hsp83, CG14966, Asator, InR, bbx, waw, Septin1, ppk5, VhaM9.7-b, Rpn10, Mkrn1, COX8,
RpL34b, Or85f, CG9356, CG8135, CG8132, CG34117, BBIP1, mts, Rack1, Gdap2, lectin-22C, Su(dx), CG42296, CG5674, CG1146, Nufip, MED11, CG6885, Atg3, Eip75B, SCaMC, ArfGAP1, hpo, cib, brn,
Xpac, Rep, Oseg6, Cmtr1, CG16926, CG15375, CG15120, ham, Samtor, CG3565, CG3548, CG13587, ATPsynF, TyrRII, Not1, Nt5c, CG14321, Gpa2, Unc-76, CG4045, CG4025, CG16903, mio, daed, Uch,
CG42371, CG34174, CG33124, CG15386, CG15385, Or46a, Fim, CG9098, CG5445, CG18011, CG12917, trr, mRpL16, Sgs8, Sgs7, Sgs3, CG7512, CG33500, CG33272, hth, Ipk1, Dso1, Dso2, Ama, slif,
Ssl1, Chro, bond, Aldh-III, ind, Myb, Gbeta13F, CG46440, CG43680, CG43679, CG43678, CG18581, CG13461, CG12310, AlkB, GATAe, GstD8, GstD11, Sol1, CG33098, CG10035, CG17230, gcm2, Drs, Dlg5,
CG4970, CG14930, CG14929, opa, Inos, TfIIA-S, Pli, Mbs, Diap1, Trc8, Spn77Bb, PheRS-m, CtsL1, CG42806, nAChRbeta3, lwr, Spp, bs, Moe, l(2)09851, Rs1, RagC-D, Gasz, CG8708, CG34200,
CG30373, Hand, CG5577, CG5567, CG4364, CG14659, CG14658, Hipk, Cypl, BORCS6, tty, fliI, CG12986, Rpn13, baf, alt, Cka, CG7655, CG31360, CG31251, CG31249, Manf, CG14879, CG12517, CG4293,
CG15529, Appl, AdoR, UQCR-C1, Rrp6, CycC, CG33332, CG33331, gol, Sgf11, Cyp12c1, Chmp1, CG32202, CG34281, CG14327, CG14326, CG14324, hbt, CG17078, THADA, Hers, l(3)72Dn, PDCD-5, MED10, Hsc20,
Tmx3, Pcd, Naa40, Kul, CG34296, CG18731, ash1, Taf6, CG9368, EMC4, CG33170, CG33169, CG13239, PAN3, CG32486, tbrd-1, scb, pinta, mats, Nop56, Fs, beag, Ada, tun, CG8249,
Fa2h, mys, fs(1)h, stmA, siz, blo, CG42615, CG30356, l(2)k10201, Non1, ODA-Dnal1, CG33774, Ktch, Fas1, Ccdc114, CG14893, bgm, CG42692, CG31909, Pgant1, ap, Vml, CG2924, Grp170, inaD,
RpL23, CG13531, LeuRS-m, Dhc64C, gdl-ORF39, gdl, Z600, MsrA, CG7857, CG7841, CG18467, Usp20-33, Opa1, Snrk, Paip2, CG7381, CG7091, bun, Tektin-C, Bre1, eIF4G2, CG34355, CG33111, CG33226, CG30287,
CG30286, CG30283, sp3, sage, Mur11Da, Ibf2, Ibf1, CG16736, CG15721, ATP6AP2, dre4, not, bora, CG4174, CG13380, Cyp12b2, Df31, CG15674, CG10321, Ac3, Gbeta76C, CG8765, phu, dco, Sox100B,
RhoL, CG16779, Spase12, Diedel, CG2321, CG2310, CG2006, l(3)72Dp, RFeSP, Rab3GAP1, CG14352, Prosalpha3T, CG15554, lva, CG6428, CG6414, spirit, CG12111, CG12065, Ir20a, wcy, CG4955, CG4949, RpS9, CG3408,
CG33703, CG33702, Abl, stl, CycB, Git, Elp2, CG12934, eIF2D, Slbp, Pglym78, CG14511, CG11882, Taf1, Rlip, CG5697, Ass, mIF3, tex, nac, mRpL1, Sgt1, CG32461, mtgo, topi,
Whamy, RpS29, CG12947, Poc1, CG14110, CG10171, porin, SmydA-3, Porin2, Dr, dare, Fbl6, CG30033, CG18336, CG18335, CG13220, Drp1, Ip6k, NitFhit, Gk1, CG13876, SecCl, psq, Sox21b, esc,
CG45011, CG43400, CG14984, CG13088, Sgf29, RpL29, CG9752, Arms, Ets97D, CG46339, toy, QIL1, Hrs, Cwc25, CG9961, tws, TAF1B, Invadolysin, CG42759, ssp6, CG6610, CG6602, CG13295, obe, en,
Trissin, Rh6, B9d1, Eaat1, Cks30A, CG17005, mRpL10, Tbc1d15-17, CG11617, Eaf, CG43267, CG1701, fan, Nulp1, Tpc2, RpL41, NaCP60E, RabGGTa, Taldo, Galphas, CG3735, CG12895, Dph2, CG14860
